developmental and epileptic encephalopathy 4
Saccharomyces cerevisiae S288C, Alliance of Genome Resources disease annotations

A developmental and epileptic encephalopathy characterized by onset of tonic seizures in early infancy and severely impaired psychomotor development that has material basis in heterozygous mutation in the STXBP1 gene on chromosome 9q34.1.

Identifier: DOID:0080436
Synonyms: DEE4; early infantile epileptic encephalopathy 4; EIEE4; STXBP1-related disorder
Parent terms: is a early infantile epileptic encephalopathy; is a autosomal dominant disease; is a developmental and epileptic encephalopathy
Evidence codes: IEA electronic annotation

Associated genes (1):
- SEC1 (Sec1p): implicated via orthology, IEA based on Rop (Dme), STXBP1 (Hsa)
